Organism: Gallus gallus
Source: Gene Ontology annotations
Aspect: biological process
Evidence codes: IBA biological aspect of ancestor; IEA electronic annotation

Genes annotated directly (4):
- AES (amino-terminal enhancer of split): involved in, IEA
- MYBBP1A (MYB binding protein 1a): involved in, IEA
- PTRH2 (peptidyl-tRNA hydrolase 2): involved in, IBA; IEA
- SIK1 (salt inducible kinase 1): involved in, IEA

GO term: positive regulation of anoikis
Any process that activates or increases the frequency, rate or extent of anoikis.
Identifier: GO:2000210
Synonyms: positive regulation of detachment induced cell death; positive regulation of suspension induced apoptosis
Parent terms: is a positive regulation of apoptotic process; is a regulation of anoikis
Regulates: positively regulates anoikis
